# Ebf4 (early B cell factor 4)

Organism: Mus musculus
Source: DoRothEA, low-confidence levels D and E
Confidence scale: A (highest, curated) to E (lowest, predicted from motifs or co-expression)

Confidence E, positive mode of regulation (582):
Rgl3, Zcchc24, Srf, Chd3, Camk2n1, Hipk4, Dmpk, Nars1, Zkscan17, Dmkn, Cttn, Robo3, Dvl3, Cimap1b, Tbx2, Slc39a11, Cacfd1, Brsk1, Rasgrp2, Irf3, Gsdmd, Ranbp3, Pagr1a, Tnk2, Srrm2,
Pianp, Krabd3, Syngap1, Cdc42ep5, Scarf2, Lrfn1, Stk25, Tmem121, Cfap119, Clstn3, Plppr2, Pabpc1l, Agps, Smpd3, Pip5k1c, Enkd1, Map1lc3a, Tle2, Phf1, Plxna3, Hdac1, Mef2b, Entrep3, Cers4, Faxc,
Crip2, Arhgef1, Mmel1, Ift140, Meis3, Smtn, Plekho1, Fbrsl1, Rarres2, Cdk9, Lmtk3, Cenpb, Fgd1, Sin3b, Rilpl1, Slc39a13, Lrrc3, Akt1, Mroh1, Slc4a3, Mov10, Adcy5, Meis1, Lzts3, Fam229a,
Mdk, Llgl2, Marchf9, Wdr6, Rangrf, Eml3, Vwa5b2, Fxyd1, Klhl22, Rhpn1, Ssbp4, Dop1b, Rtl8a, Pde6b, Ghitm, Ddah2, Zfp444, Palm, Tspoap1, Mpp2, Tead3, Atg4b, Rrm1, Prkar1b, Ankrd13d,
Col18a1, Polr3b, Foxo6, Tmem200b, Dmwd, Slc4a2, Tbkbp1, Gprasp1, Entpd2, Dxo, Hoxb2, Npr2, Tmem59l, Crocc, Lmntd2, Hsd17b14, Lamb2, Rhbdf1, Shf, Cyp21a1, Snx33, Tesk1, Dock6, Ltbp3, Tnfsf12,
Ankrd10, Vipr2, Ssh3, Ptpru, Kank3, Slc16a11, Arap3, P3h3, D630003M21Rik, Map3k10, Phka2, Inafm1, Phf21b, Syngr1, Trmt61a, Lrrc75b, Atf4, Gtf2ird1, Macrod1, Kat2a, Myo15a, Bcam, Rasal3, Hand2, Kat8,
Pkd1, Nr1h2, Tsnaxip1, Prr5, Mrpl39, Nupr1, Lsm11, Otud5, Cacna2d2, Rad9a, Anks3, Spaca6, Nat14, Ccdc159, Sema4c, Cfap36, Tsc22d4, Kcnt1, Rnd2, Mapk15, Ubxn11, Ncdn, Mta1, Gdf11, Ltbp4,
Slc25a27, Hgfac, Pdlim4, Mllt1, Gabbr1, Srrm3, Pcgf2, Tshz3, Cenpt, Lama5, Mllt6, Rtl8b, Osbpl7, Adgrb1, Rtl5, S100a13, Msi1, Caskin1, Cbx7, Apbb1, Snph, Ttc7b, Mus81, Miga2, Cyth3,
Tpbg, Agap3, Luc7l, Akna, Cpt1c, Sall2, Arhgef40, Tlcd5, Ring1, Dnajc4, Cltc, Idh1, Sfi1, Rtkn, Kctd17, Rnf215, Cacnb3, Ppt2, Lims2, Specc1l, Zbtb46, Piezo1, Cfap410, Dpp7, Mbd3,
Il17rb, Cdr2l, Zfp637, Ctif, Mst1, Zdhhc14, Fkbp8, Fbxw4, Pccb, Coprs, Hdac6, Wdr86, Ece1, Dchs1, Pgghg, Phldb3, Adam33, Nisch, Nfasc, Pxn, Prr14, Ankrd13b, Asph, Acbd4, Slc26a11,
Zbtb17, Htra3, Mast2, Ormdl2, Mtss2, Spidr, Pcbp4, Slc39a9, Ogfr, Dapk3, C1qtnf4, Spire2, Mib2, Kcnip3, Myo15b, Abi2, Prss53, Ulk1, Tgfb1i1, Cnrip1, Sipa1, Dcun1d4, Stx2, Ctsf, Armcx4,
Nrbp2, Shroom1, Ccdc102a, Pxdn, Col9a2, Eno2, Rtl8c, Larp6, Ucn, Flt4, Mrps35, Arhgef25, Pip5kl1, Trp53i13, Ntn5, Pced1a, Rbpms, Col6a1, Slc12a4, Usf2, Traf1, Creld1, Mapk8ip3, Arrdc1, Lrp3,
Pou6f1, Sdr39u1, Adamts10, Prkd2, Col6a2, Nbl1, Snrnp70, Dhps, Tmem240, Ubald1, Slc26a10, Cacna1h, Trip10, Stmn3, Dscaml1, Gas6, Tvp23a, Dusp8, Slc22a17, Pcsk4, Ankrd34a, Tead2, Ptdss2, Sat2, Col11a2,
Zscan18, Zfp316, Ppp2r5b, Cfap91, Fbxo2, Ppp1r3f, Nt5c3b, Adam11, Adk, Cdk18, Tro, Rab34, Zfp467, Gpr162, Dgkq, Fsd1, Nrsn2, Tm9sf2, Grcc10, Tdrp, Cdk10, Klc2, Mapk12, Farp1, Atp6v1a,
Zfta, Tmem150a, Ggt7, Pagr1b, Eva1b, P4htm, Dact3, Prss50, Peli3, Klc1, Pdzd4, Nxf1, Ninl, Cc2d1a, Maml1, Taz, Aga, Prrt2, Prpf40b, Speg, Ankef1, Ppp1r12c, Arhgef17, Gnb3, Sdhc,
Ccnl2, Phf2, Rgs9, Cacna1c, Actr3, Cygb, Ak1, Mcrip1, Cers5, Ints11, Paxx, Pkig, Csnk1e, Psd, Lztr1, Fkrp, Ctxn1, Egfl7, Ctc1, Nab2, Akap8l, Klhdc8b, Naaladl1, Lonrf2, Glis2,
Rab10, Usp20, Ramp1, Map3k12, Ptov1, Cplx1, Stard10, Zfp358, Tle5, Grk4, St6galnac6, Hdac7, Ccdc92, Sgf29, Inpp5e, Psmc2, Hmg20b, Plpp7, Ror2, Sigirr, Tcea2, Smarcd3, Actr2, Ccdc13, Sgsm3,
Clasrp, Zfp580, Egfl8, Bok, Layn, Clip3, Zfp579, Tbc1d20, Whrn, Dtx3, Cdk5rap3, Triobp, Grik5, Shfl, Nacad, Zfp853, Nck2, Efemp2, Sgsm2, Hdac4, Tubg2, Epor, Gstm7, Tmem132a, Tmem259,
Fgf17, Mcm4, Pitpnm1, Fbxl12, Npr1, Ccdc136, Aebp1, Rbms2, Cdc42ep1, Adgrl1, Pnpla6, Pi4ka, Nxn, Naxd, Pde9a, Metrn, Aspn, Ccdc74a, Sympk, Mob2, Ca11, Sergef, Acd, Tcf7l1, Mark4,
Entpd6, Ghdc, Il17rc, Irf4, Rpl18, Snrpn, Asic3, Hdac10, Rab3il1, Stard3, Begain, Crtc3, Tpm2, Gdi1, Rgs12, Fen1, Ppfia4, Grk5, Rhot2, Nme4, Dcst2, Chst1, Scmh1, Crmp1, Agpat4,
Ccr10, Inppl1, Bricd5, Sh3glb2, Tmem8b, Dzip1, Foxp4, Gga1, Isyna1, Kif7, Pacsin3, Numbl, Nme3, Hsf1, Nceh1, Nfatc4, Slc45a1, Lcat, Uqcrc2, B4galnt4, Hoxb4, Dennd4b, Apba3, Gpsm1, Thap7,
Slc75a1, Tcirg1, Rnaseh2c, Zdhhc1, Chrd, Nlgn2, Mmp17, Cldn15, Mapk11, Uck1, Mtch2, Rbck1, Tmem255b, Rab11a, Pdgfrb, Sec23b, Cdh24, Tmem184b, Rab11fip3, Rgs11, Myo9b, Sorbs3, Rasd2, Csdc2, Rgma,
Atn1, Septin5, Npdc1, Safb2, Fhip2b, Rilpl2, Cpne1, Spindoc, Taf1c, Nckap5l, Maf1, Arc, Prrt1, Syde1, Osbpl5, Tmem91, Card19, Tbx19, Dlg4, Zdhhc8, Map4k2, Doc2a, Kctd15, Lzts2, Fbxo17,
Clip2, Ppp1r26, Wdr13, Asxl1, Pacs2, Lrpprc, Hap1
